POLD2
Homo sapiens, miEAA, NPInter mature

microRNAs (8):
- hsa-miR-665
- hsa-miR-503-3p
- hsa-miR-422a
- hsa-miR-34c-5p
- hsa-miR-378h
- hsa-miR-378i
- hsa-miR-615-3p
- hsa-miR-1197
